Organism: Homo sapiens
Source: KEA3, PhosphoNetworks.rawKSI library
Content: substrates found on protein microarrays (PhosphoNetworks)

Substrates (190):
YWHAE NNT MDM4 SUFU DDB1 FBP1 TRIM26 LIG1 KCNIP2 SMUG1 ZYX SRXN1 SYNJ2 ZNF428 ERCC6L EIF4ENIF1 FIP1L1 FGR NUP133 IRF3 MEIS3 EXOSC5 LRRFIP1 LUZP1 JADE1
ZC3H7A EIF4B TOX KHDC4 MDM2 NECAB1 GPBP1L1 MTA1 MDFI PRKACA UTP18 SAFB2 MIS18BP1 ALDH4A1 POU6F1 TMSB4XP8 AK2 PQBP1 IKZF2 DDX43 CAMKK1 KLHL25 ETFB CHEK2 RPA1
ARID3A ZIC4 BTBD1 SNRNP70 EZH1 CIAO1 BFAR CSDE1 SP100 SOX5 PLG XPA UBE2N TAGLN2 CHGB ZCCHC8 DAZAP1 SCML4 NXF3 CXXC1 TCEAL6 ATF7 NDUFB4 PUM1 HAGH
TIMM8A KCNIP1 CRIP2 NOL7 PDS5A STUB1 NMRAL1 IKZF1 PRDX5 NCBP2 HAVCR2 PRKAR1A BMAL1 SSX2 PRIM2 TRIM28 TDP2 LARP1 FEV METTL3 ARID3B PRDM1 HCLS1 RAB14 RCHY1
ASAP3 ANKS1A ERF HHAT FBXO3 TLE3 NFATC4 PPIE ZMYM3 VHL GRK5 PSMA8 SMARCAD1 HNRNPK AGFG2 ATF6 TEAD3 PHB2 RAB5B HSFX1 EIF4H WDR45B UBXN1 HSPA1L ZSCAN32
ABI2 SOX30 ORC1 EP400 MPP1 SPAG7 SMARCE1 ZNF213 LAS1L SRA1 RXRA SOX10 MXD1 UPK3A CEP43 OTUD7B TRIM24 POFUT1 ZNF606 H1-0 DDX39A XRCC4 ACAP2 KHDRBS2 HSPA5
CBFA2T3 POP7 CTTN ASAP2 RPS18 NRIP2 MYRF PTBP1 DOK1 ZHX1 GEMIN2 HPCA RGS14 TRIP6 RBM17 TSPYL3 RXRG MATR3 HLCS HSF1 UBE2K MAGEB6 ASPSCR1 MSRB3 DNAJB2
P4HB PPP1R8 R3HDM2 FOXN3 LARP4 ID2 SRRM3 POLD2 NFATC3 BAX NEUROD1 CDCA7L DDX42 CSRP3 FOXP4

Kinase: RPS6KB1 (ribosomal protein S6 kinase B1)
